Organism: Homo sapiens
Source: CellMarker 2.0
Tissue: Ovary
Condition: High-grade serous ovarian cancer

Marker genes (3):
- GZMB (granzyme B): experiment (PMID 34527431)
- LILRA4 (leukocyte immunoglobulin like receptor A4): experiment (PMID 34527431)
- TCF4 (transcription factor 4): experiment (PMID 34527431)

Cell type: Plasmacytoid dendritic cell(pDC), Ovary, High-grade serous ovarian cancer
Cell Ontology: CL:0000784
Papers: Stromal infiltrating mast cells identify immunoevasive subtype high-grade serous ovarian cancer with poor prognosis and inferior immunotherapeutic response. Oncoimmunology 2021 (PMID 34527431)
